Gene list: PMC6547541-13059 2019 1713 MOESM2 ESM.xlsx-Clo DN-Unnamed 52
Species: Homo sapiens
Database: Enrichr library Rummagene signatures
Study: PMC6547541
Set type: gene sets mined from supplementary tables of open-access papers
Resource: https://rummagene.com/

Labelled down (19):
MRI1, PTDSS2, PTK2B, RB1CC1, RPL39, RPS6KB2, RPUSD1, SHPK, SLC25A19, SLC4A2, SMPDL3B, SPRED2, TMEM129, TRIM62, VARS2, VHL, ZBTB16, ZBTB7A, ZNF768
